Organism: Homo sapiens
Source: Enrichr library Rummagene signatures
Set type: gene sets mined from supplementary tables of open-access papers
Resource: https://rummagene.com/

Labelled up (13):
EPRS1 RPL24 RPL26 RPL26L1 RPL28 RPS25 RPS26 RPS26P11 RPS29 RPSA RPSA2 VCAN YWHAZ

Gene list: PMC8375304-Table 5.XLSX-Reactome up-regulated-Unnamed 42
Study: PMC8375304
